Organism: Homo sapiens
Source: Enrichr library PFOCR Pathways 2023
Set type: genes read from a pathway figure of a published paper
Resource: https://pfocr.wikipathways.org/

Genes (11):
LPA MAK F2 CDA PDGFB RAD1 MET VHL RND1 CUL2 FES

Gene list: PMC7060278 F4
Study: PMC7060278
